Compound: NR160
Species: Homo sapiens
Database: Probes & Drugs

Targets (6):
- HDAC1 (histone deacetylase 1): biochemical pActivity 5.29
- HDAC8 (histone deacetylase 8): biochemical pActivity 4.83
- HDAC2 (histone deacetylase 2): biochemical pActivity 5.65
- HDAC6 (histone deacetylase 6): biochemical pActivity 7.37
- HDAC4 (histone deacetylase 4): biochemical pActivity 4.26
- HDAC3 (histone deacetylase 3): biochemical pActivity 5.07
